Disease: Posterior fossa compression syndrome
Species: Homo sapiens
Database: DisGeNET, all sources
UMLS: C0270680
Class: Disease or Syndrome

Score 0.1 to 0.3 (7):
FGFR3 NF2 PDGFB SMARCB1 TNFRSF11A DKK1 SUFU
